Relations of Homo sapiens NUDCD1 in MSigDB transcription factor motif sets, through Pathway Commons

NUDCD1 has its expression controlled by CEBPA; FOXO4; GCM1; HNF4A; LEF1; NF1; NFE2; NR1H4; NR2F2; PBX1; PITX2; SMAD4; SP1; STAT1; STAT5A; STAT5B; TP53.